Gene list: Iris Hypoplasia MP:0006226
Species: Mus musculus
Database: Enrichr library MGI Mammalian Phenotype Level 4 2024
Set type: genes associated with a phenotype
Resource: http://www.informatics.jax.org/

Genes (9):
Mitf, Foxc1, Bmp4, Pax6, Lgr4, Frem2, Pxdn, Foxe3, Slc24a5
